Phenotype: karyomere membrane fusion
Species: Danio rerio
Database: ZFIN single-gene phenotypes, by affected structure or process
Description: Process whereby karyomere membranes fuse during interphase to form a single lobed nucleus.
Identifier: GO:0061472
Parent terms: is a organelle membrane fusion; is a mitotic cell cycle process; part of mitotic nuclear membrane reassembly
Aspect: biological process

Genes whose perturbation gives this phenotype (1):
- bmb (brambleberry): (disrupted) bmb<p22atuz/p22atuz> (TL) ZDB-PUB-120807-41
